Organism: Homo sapiens
Source: ChEA3 tissue library, endocrine glands
Content: genes co-expressed with the factor in samples of this tissue

Co-expressed genes (300):
LURAP1, TBX21, LRRC2, CAMK2B, KSR2, CPAP, AVIL, PEX11A, RNF122, FZD7, BCKDHB, L3MBTL4, CYP2C19, ESRRB, RP13-492C18.2, SLC24A1, ZNF250, FZD5, SIN3A, TTC17, DPPA3, DAW1, GPR83, HMGN1P14, HERC5,
TSHZ3, EEF1A1P31, STK31, ABC13-47656900H15.1, DDX4, HNF4A, B3GAT2, PAX5, SPEN, PTCH1, RP11-462B18.1, CNKSR2, CREB3L2, NEK8, MTA2, CDX1, TRIM71, TMPRSS12, NPRL3, FAM107A, CPEB1, PLD5, SLC7A3, PNPO, UBTFL11,
PKNOX2, MIGA1, RPRD2, CYP27C1, HFM1, KDM1B, CEP250, LMOD3, UBE4B, FBXO42, MOGAT3, USP48, TRIM66, STK33P1, CRB2, ZNF16, MAP7D3, SPATA4, FOXP1, SUSD5, RBM20, TMEM144, SEMA4D, PER2, KLRK1,
RIGI, WIPF3, ZNF318, ZNF507, DDX43, ST8SIA1, ZCWPW1, PLA2G7, GPR35, ZNF236, FBXL2, HECTD4, STARD8, RP11-43P5.1, RP13-39P12.2, RP11-680E19.1, GRIN2B, RNF168, ZNF395, TCL1B, MLLT3, RP11-270C12.3, PPP1R10, CD300E, GRIP1,
GCLC, ANKRD55, MOB3B, AK8, GTF2IP9, MTARC1, CHST8, SLFN12L, MAEL, PDCD4, AC023283.1, KDM3A, SYTL3, SOX6, FBXO47, RP11-565P22.6, SLC3A1, SECISBP2, RP11-1217F2.9, RHEBL1, ZNF517, HS3ST3B1, RBM46, GYPE, GID8,
ENO1P1, TFAP2C, TTPAL, CHMP4B, KCNJ15, S100PBP, DNAJB5P1, LYPD4, ARK2C, MGAT1, LPIN3, RNASEH2B, RP11-536C10.12, CTD-2535L24.2, PCDHB10, AC005154.8, SPINK9, RP11-286H14.4, HERC2P10, ITPRIPL1, NPAP1, SKA2P1, RP1-317E23.6, FAR1P1, RHOQP3,
BUB1B, KHDC3L, LYRM1, RPS6KA6, PGM5P2, SLC2A4, USP28, MARCHF6, PPP1R1AP1, AC010646.3, YIPF6, AC092066.6, TRIM60P17, RP11-277E18.2, ANKRD11, FMNL3, KB-67B5.12, LRRC4C, EPHB1, RP11-345J4.3, RP11-98H4.1, WAS, C10orf62, NOG, SEMA3D,
AL353898.1, ABCD2, YPEL1, RP11-44M6.3, AC021106.1, CEP63, RP11-441M10.1, MACC1, RP11-74M13.5, ELOA2, PCDHGB6, HMGB3P24, RSL1D1, RP11-324H7.1, ADAM33, CELSR2, CARD10, FGD6, HCRTR1, KMT2D, POC1A, ACAD10, RP11-82H13.2, PBRM1, RP1-34L19.1,
RP1-179P9.3, RBFOX3, TOR3A, ALKBH2, SCUBE3, AIPL1, TGIF2, NPM1P25, XRCC6P3, RPGRIP1, RP11-111M22.2, BMP2K, USP32P2, MAST4, SRSF6, ZNF638, PLET1, RP11-136C24.3, MINDY4, TCP11L2, SRSF4, NMUR1, NPM1P39, RPL12P13, TTC28,
CFAP251, SMIM5, CROCCP4, TVP23C, PPP1R26P1, GLI3, SP100, NPIPB4, MYOG, REC8, CELF4, ERICH1, RP11-312J18.5, CASP12, HTATSF1P2, RAPH1, ZNF783, PDIA3P1, PPP1R21, MTND4P6, CYCSP45, RASGEF1B, SETBP1, ZNF732, KNL1,
WSCD2, CDCA7L, RAB1C, SMARCAL1, FGF8, RAD54L2, IL1RAPL1, CYBRD1, IFT172, EEF1DP2, PDZD2, PPIL2, TEX11, CWH43, TSC2, BPTF, TEX14, KLF17, PLEKHO2, KRT18P38, LRRC24, LCA5L, RP13-582O9.6, H1-12P, GPR85,
GRIN3B, OTC, AAK1, CDC42EP4, NEMP2, MYADML, NOL4, SPEF2, OSBPL5, RGR, CCDC121, CALCOCO2, EML6, FGFR1, TACC2, FAM133A, CENPH, CDH8, NECAB1, THRB, AC007040.11, DNAJC28, SENP7, APOOL, DIS3L

Transcription factor: HIVEP3 (HIVEP zinc finger 3)
